ACMSD (Homo sapiens): relations recorded in curated interaction databases

ACMSD interacts with CCT6B (BioGRID) [PMID 33961781]; CDK20 (IntAct/BioGRID) [PMID 28514442]; GPSM3 (IntAct/BioGRID) [PMID 32296183]; MAGEA11 (IntAct/BioGRID/HPRD) [PMID 16189514, 25416956, 26871637]; PLIN3 (IntAct) [PMID 25416956]; USHBP1 (IntAct/BioGRID) [PMID 32296183].